Bryant-Li-Bhoj neurodevelopmental syndrome 1
Rattus norvegicus, Alliance of Genome Resources disease annotations

A Bryant-Li-Bhoj neurodevelopmental syndrome that is characterized predominantly by moderate to severe global developmental delay with impaired intellectual development, poor or absent speech, and delayed motor milestones and that has material basis in heterozygous mutation in the H3F3A gene on chromosome 1q42.

Identifier: DOID:0051011
Synonyms: BRYLIB1
Parent terms: is a Bryant-Li-Bhoj neurodevelopmental syndrome
Evidence codes: IEA electronic annotation

Associated genes (1):
- H3f3a (H3.3 histone A): implicated via orthology, IEA based on H3-3A (Hsa)
